Organism: Homo sapiens
Source: Enrichr library Rummagene signatures
Set type: gene sets mined from supplementary tables of open-access papers
Resource: https://rummagene.com/

Labelled down (145):
MAPK3, CUL4A, DDX39A, FIS1, VAT1, NONO, KLHL20, HMGCS1, GPC3, CXCL12, SAFB2, ABI1, ING4, GRK2, PIGC, ELAVL4, PRMT1, S100B, SNX3, RNF207, TMED2, SERPING1, PTTG1, RNPS1, RAD51D,
CSNK1A1, RBM5, YY1, PAPSS1, PLOD2, KATNA1, HABP4, CPSF3, RNF114, SF3B2, ING2, GTF2I, RSL24D1, TGFBI, SYPL1, NAE1, TWIST2, UBE2E2, UBE2C, MORF4L2, KAT7, RPA1, SPIN1, FSCN1, ZW10,
SNX17, FZD5, CLPTM1L, KHDRBS1, SLC4A2, PPIL4, SERP1, ERGIC1, SH3GL1, RAB1A, CHST10, PAFAH1B3, SLC25A1, TRIP12, ADAMTS20, NUDC, SBDS, CHD3, FEZ1, PTTG2, CLTC, LAT2, MAPK9, HSD17B12, CDC40,
ACVR2A, SNRPGP15, AKIRIN2, MLX, CDC42EP4, GAP43, B4GALT4, CCNI, FBN2, KDR, SRSF2, MAP1LC3B, GNB2, NUP85, OLFM1, PTK2, WLS, EIF2A, VKORC1, ALYREF, NIBAN1, EIF4G2, PRMT5, FDFT1, ACTN1,
TLE5, PPIC, STX12, TAX1BP1, LXN, THY1, SMAP1, GMNN, SLC25A36, WWP2, RARS1, SEC23B, NSF, PA2G4, MPZL2, APH1A, TCFL5, CXCL14, FYN, BECN1, PIAS3, PDK2, CNMD, DPYSL3, CRCP,
P3H4, ANGPTL6, BCL11A, UBA5, MAP1LC3B2, PLD3, FERMT2, ITSN1, SNRPG, WDR48, GAS2, PTTG3P, ISCU, HOXA10, NCAPH, GNAI3, RRAGC, CDC23, PTPRF, ANO10

Gene set: PMC3102668-pone.0019774.s020.xls-LR2 Vs LR1-down Regulation-Human Gene
Study: PMC3102668
